aromatase activity
Aspergillus nidulans FGSC A4, Gene Ontology annotations

Catalysis of the reaction: 3 O2 + 3 reduced [NADPH--hemoprotein reductase] + testosterone = 17beta-estradiol + formate + 4 H+ + 4 H2O + 3 oxidized [NADPH--hemoprotein reductase]. Also converts androst-4-ene-3,17-dione into estrone.

Identifier: GO:0070330
Parent terms: is a oxidoreductase activity, acting on paired donors, with incorporation or reduction of molecular oxygen, reduced flavin or flavoprotein as one donor, and incorporation of one atom of oxygen
Aspect: molecular function
Evidence codes: IEA electronic annotation

Genes annotated directly (1):
- ANIA_06835 (protein CYP505A8): enables, IEA
